Ferroptosis suppressors, FerrDb: gene and evidence
Organism: Homo sapiens

SOD2: SOD2 inhibition induced ferroptosis [SOD2 inhibits Ferroptosis; validated; PMID 36737723]
GATA6: GATA6 Inhibits Neuronal Autophagy and Ferroptosis in Cerebral ischemia-reperfusion Injury Through a miR-193b/ATG7 axis-dependent Mechanism [GATA6 promotes miR-193, miR-193 inhibits ATG7, ATG7 promotes Ferroptosis; validated; PMID 37059928]
MIR125B1: miR-125b-5p in adipose derived stem cells exosome alleviates pulmonary microvascular endothelial cells ferroptosis via Keap1/Nrf2/GPX4 in sepsis lung injury [MIR125B1 inhibits Keap1, Keap1 inhibits Nrf2, Nrf2 promotes GPX4, GPX4 inhibits Ferroptosis; validated; PMID 36913799]
MIR125B2: miR-125b-5p in adipose derived stem cells exosome alleviates pulmonary microvascular endothelial cells ferroptosis via Keap1/Nrf2/GPX4 in sepsis lung injury [MIR125B2 inhibits Keap1, Keap1 inhibits Nrf2, Nrf2 promotes GPX4, GPX4 inhibits Ferroptosis; validated; PMID 36913799]
FDX1: Fdx1 inhibits ferroptosis induced by cisplatin in OC cells [FDX1 inhibits Ferroptosis; validated; PMID 37144519]
SLC12A5: SLC12A5 inhibits HCC ferroptosis mainly by regulating the glutathione system [SLC12A5 promotes xCT, xCT inhibits Feerroptosis; validated; PMID 36645171] SLC12A5 knockdown alleviates ferroptosis resistance in MCF-7 cells [SLC12A5 inhibits Ferroptosis; validated; PMID 39370816]
MT-RNR1: MOTS-c inhibits ferroptosis and alleviates ALI induced by myocardial IR in rats [MT-RNR1 inhibits Ferroptosis; validated; PMID 37290680]
ABCB6: ABCB6 knockdown in MM cell lines suppresses malignancy by inducing ferroptosis [ABCB6 promotes (PI3K/AKT), (PI3K/AKT) inhibits Ferroptosis; validated; PMID 37044150]
UTP11: On the other hand, UTP11 deficiency represses the expression of SLC7A11 by promoting the decay of NRF2 mRNA, resulting in reduced levels of glutathione (GSH) and enhanced ferroptosis [UTP11 promotes NRF2, NRF2 promotes SLC7A11, SLC7A11 inhibits Ferroptosis; validated; PMID 37087976]
TRIM11: TRIM11 gene was found to promote cell proliferation and reduce ROS-induced ferroptosis in NSCLC [TRIM11 promotes AMPK, AMPK inhibits Ferroptosis; validated; PMID 37604203] TRIM11 gene reduced ferroptosis of cardiomyocyte in-vitro model [TRIM11 promotes Dusp6, Dusp6 inhibits Ferroptosis; validated; PMID 38718254] TRIM11 Prevents Ferroptosis in model of asthma by UBE2N-TAX1BP1 signaling [TRIM11 promotes UBE2N, UBE2N inhibits TAX1BP1, TAX1BP1 promotes Ferroptosis; validated; PMID 39472837]
PLK1: PLK1 inhibits ferroptosis of ESCC by promoting the pentose phosphate pathway [PLK1 promotes PPP, PPP inhibits Ferroptosis; validated; PMID 37879213]
CYP2E1: These results show that CYP2E1 overexpression protects COS-7 cancer cells against ferroptosis, an effect probably mediated by Nrf2-dependent GSH induction [CYP2E1 inhibits Ferroptosis; validated; PMID 36993697]
SLC43A2: The SLC43A2 inhibited ferroptosis by activating NFκB signaling pathway to upregulate GPX4 in ESCC [SLC43A2 promotes NFκB, NFκB promotes GPX4, GPX4 inhibits Ferroptosis; validated; PMID 37268653]
CircOMA1: CircOMA1 inhibited CAB-induced ferroptosis in MMQ cells [CircOMA1 inhibits miR-145-5p, miR-145-5p promotes Ferroptosis; validated; PMID 36853491]
DPP9: Moreover, DPP9 overexpression suppressed ferroptosis and induced resistance to sorafenib in ccRCC cells, which was largely dependent on the NRF2 transcriptional target SLC7A11 [DPP9 promotes NRF2, NRF2 promotes SLC7A11, SLC7A11 inhibits Ferroptosis; validated; PMID 37713596]
CASC11: CASC11 inhibits ferroptosis in sorafenib-treated HCC cells [CASC11 promotes SLC7A11, SLC7A11 inhibits Ferroptosis; validated; PMID 37552314]
MAT2A: MAT2A inhibits the ferroptosis in osteosarcoma progression regulated by miR-26b-5p [MAT2A :+:STAT3, STAT3 promotes SLC7A11, SLC7A11 inhibits Ferroptosis; validated; PMID 37457846] MAT2A knockdown reduced OS cell proliferation, migration, invasion and enhanced ferroptosis [MAT2A inhibits Ferroptosis; validated; PMID 39527319]
NR0B1: NR0B1 suppresses ferroptosis through upregulation of NRF2/c-JUN-CBS signaling pathway in lung cancer cells [NR0B1 promotes NRF2, NRF2 promotes CBS, CBS inhibits Ferroptosis, NR0B1 promotes c-JUN, c-JUN promotes CBS, CBS inhibits Ferroptosis; validated; PMID 38058844]
AHR: AhR overexpression inhibits ferroptosis in NSCLC [AHR promotes SLC7A11, SLC7A11 inhibits Ferroptosis; validated; PMID 37056388] AhR deficiency sensitizes BEAS-2B cells to erastin-induced ferroptosis [AHR promotes SLC7A11, SLC7A11 inhibits Ferroptosis; validated; PMID 38641223]
CENPA: Taken together, CENPA curbs the ferroptosis of HCC cells by upregulating STMN1 transcription, thereby promoting HCC growth [CENPA promotes STMN1, STMN1 inhibits Ferroptosis; validated; PMID 37577230] Downregulation of CENPA inhibited proliferation and stemness and increased ferroptosis of GSCs [CENPA promotes GBP2, GBP2 inhibits Ferroptosis; validated; PMID 38964117]
EMP2: EMP2 downregulation sensitizes to ferroptosis [EMP2 promotes GPX4, GPX4 inhibits Ferroptosis; validated; PMID 37502927]
ACSL1: In conclusion, this study demonstrated that ACSL1 enhances antioxidant capacity and increases ferroptosis resistance by modulating the myristoylation of FSP1 [ACSL1 promotes FSP1, FSP1 inhibits Ferroptosis, ACSL1 promotes SLC7A11, SLC7A11 inhibits Ferroptosis; validated; PMID 36882396]
CNIH4: Our study for the first time reveals that CNIH4 inhibits ferroptosis of human cervical cancer cells through upregulating SLC7A11, defining CNIH4 as an attractive therapeutic and prognostic target for cervical cancer [CNIH4 promotes SLC7A11, SLC7A11 inhibits Ferroptosis, CNIH4 promotes GPX4, GPX4 inhibits Ferroptosis; validated; PMID 37716418]
CircHIPK3: In brief, knockdown circHIPK3 decreased GC cell cisplatin resistance by enhancing ferroptosis via the miR-508-3p/Bcl-2/beclin1/SLC7A11 axis [circHIPK3 inhibits miR-508-3p, miR-508-3p inhibits Bcl-2, Bcl-2 inhibits beclin1, beclin1 inhibits SLC7A11, SLC7A11 inhibits Ferroptosis; validated; PMID 37566605]
MAP3K7: TAK1 deficiency promotes hepatic ferroptosis by inducing oxidative stress and imbalanced iron metabolism [MAP3K7 inhibits Ferroptosis; validated; PMID 36968217]
